# spermatogenic failure 2

Organism: Rattus norvegicus
Source: Rat Genome Database disease ontology annotations
Evidence codes: ISO sequence orthology

A spermatogenic failure that is characterized by azoospermia or severe oligozoospermia that has material basis in homozygous or compound heterozygous mutation in the MSH4 gene on chromosome 1p31.

Genes annotated directly (1):
- Msh4 (mutS homolog 4): ISO from OMIM; ISO from ClinVar PMID:25741868

Identifier: DOID:0070164
Synonyms: ASG; aspermiogenesis factor; SPGF2
Parent terms: is a autosomal dominant disease; is a spermatogenic failure
